Organism: Sus scrofa
Source: Gene Ontology annotations
Aspect: biological process
Evidence codes: IEA electronic annotation

Genes annotated directly (1):
- CHFR (checkpoint with forkhead and ring finger domains): involved in, IEA

GO term: meiotic spindle checkpoint signaling
A signal transduction process that contributes to a cell cycle checkpoint that delays the metaphase/anaphase transition of a meiotic nuclear division until the spindle is correctly assembled and that the chromosomes are attached to the spindle.
Identifier: GO:0044779
Synonyms: intracellular signal transduction involved in meiotic spindle checkpoint; intracellular signal transduction pathway involved in meiotic spindle checkpoint; intracellular signaling cascade involved in meiotic spindle checkpoint; intracellular signaling pathway involved in meiotic spindle checkpoint; meiotic spindle checkpoint
Parent terms: is a spindle checkpoint signaling; is a meiotic cell cycle checkpoint signaling; is a negative regulation of metaphase/anaphase transition of meiotic cell cycle
